# ZNF883 (zinc finger protein 883)

Organism: Homo sapiens
Source: ChEA3 tissue library, endocrine glands
Content: genes co-expressed with the factor in samples of this tissue

Co-expressed genes (300):
GLUD1P2, RP1-302G2.5, RP11-335G20.7, PPP1R2P10, TRGV4, RP11-15B24.5, RP11-214K3.25, PIK3R6, ERICH6, GLUD1P3, STPG2, TAS2R12P, BMS1P7, CMTM2, RP11-885B4.2, RP11-1223D19.1, MRPS31P4, CR848007.2, RP11-496H1.1, AC009120.3, HNRNPA1P62, ABHD16A, PDXDC2P, RP11-104G3.2, RP11-508N22.9,
SLC30A5, RPS4XP16, ZNF174, RP11-756A22.7, TUBA3D, NUPR2, SNUPN, AC092835.2, RP11-262H14.11, SULT1A4, C1QTNF3-AMACR, RP11-1223D19.2, RP11-23J9.7, RRN3P2, CH17-478G19.2, ADAD2, IDI2, ESRRAP2, CATSPERZ, TRAV8-3, RP3-461F17.3, RP11-611O2.3, UCHL3, CXorf49, CXorf49B,
RP11-204M4.2, NUP37, ATF7, ALG1L2, RP11-89K11.1, IFITM4P, RP1-37E16.12, NKX6-2, IFT70A, IFT38, RP11-419C5.2, RPL23AP87, RP11-249L12.1, TUBA8, PARG, ANOS2P, KCNJ10, AC007389.1, UPP2, CDR1, C16orf82, MNAT1, MRPL36, RBM4B, RP5-905H7.10,
TRGV5, CALHM6, AC108938.5, RPL23AP1, KIAA0040, SULT1A3, RPS3AP34, DPYS, KIZ, ZNF705EP, RP11-1415C14.4, RP3-465N24.5, ENPP7P4, ZNF22, RP11-84A14.6, CTD-2313N18.7, DUS2, RP11-119D9.4, CAPN3, CALML3, CTD-2285G11.1, SUGT1P3, BMS1P21, NBPF5P, PPP1R2B,
RP11-403I13.4, DDN, RP11-384K6.6, CXorf51B, RP11-73B2.6, CCDC179, UGT2B17, CTD-2547E10.6, RP11-343C2.7, AC007875.2, OR10R2, TRBV27, COCH, RNY4P13, RP11-303G3.6, RP11-794P6.2, ANKRD62P1, RP11-1277A3.2, TSSK1B, SAA2-SAA4, ZNF518A, TEX21P, RP5-937E21.8, HSFY2, RPL23AP52,
MMP12, OFD1P6Y, RP11-23J9.6, RP11-402G3.5, ADAM7, BP-2171C21.2, BMS1P3, XXBAC-BPG32J3.20, RP11-382B18.5, RP11-96L14.8, PPP1R2P2, ENPP7P1, RPSAP41, H3-4, AC213203.1, RIOX1, RPS21P4, FAM236A, TP53TG3, DEFB109D, DEFB109A, AC096579.13, PPP1R2, OR6E1P, MRPL35P3,
SPDYE1, RP11-903H12.5, AL450992.6, KCNN3, SPINK7, RP11-369J21.13, SLC25A24P1, RP11-322N21.2, RNASE11, RP1-172N19.1, VPS11, PRB3, RP11-495P10.10, TUBA3C, PARP4P3, RP11-402G3.3, CD99P1, RP11-322E11.6, ENPP7P3, CFAP99, GREP1, REP15, ZNRF2P2, DEFB109B, CYP4F25P,
C5orf67, THTPA, ZNF705A, AC010547.9, PPIEL, SPEM1, ULK4P1, XX-FW81066F1.2, RNF32, XXBAC-BPG181B23.6, MIPEPP3, PPP1R2P1, TRGV2, LY6L, IFT70B, LILRA3, TRPC5OS, AC098826.5, SYNM, MBL1P, MCHR2, CH17-472G23.1, CLEC12B, TDH, C14orf180,
CDIPTOSP, PGBD4P3, ADAM5, IFNG, ZNF512, MICE, RP11-266K4.1, HCG27, RP11-368M16.7, GUCY2C, PRM2, SCAMP1, AL078584.1, MRPL35, RP13-33H18.1, AC090958.5, RP11-506K19.1, ALX3, CLDN34, DCAF8L2, RNF2P1, RP11-451G4.2, GFOD3P, RP11-403P17.5, SULT1A2,
GJA5, RP11-206L10.8, SMURF2P1, CWC15, RP11-551L14.8, ZNF550, MEF2C, CYP4F29P, RP11-236F9.2, SORD2P, RP11-141C7.5, AP005242.1, PFN1P6, RP11-123K3.4, MTLN, MT1X, BBOF1, OR2C3, ACOT6, MRPS31P5, RP11-77K12.5, RPSAP65, BMS1P4, AC005779.2, PRSS51,
RP11-43F13.1, GS1-600G8.4, GPS2, ST7, PARGP1, RP11-645C24.4, RP11-746M1.2, RNASE4, GS1-259H13.13, RP11-104H15.12, AC131097.4, ATXN3L, RP11-407P15.1, RP11-55J15.2, ZBTB32, OR10R3P, RPL23AP51, PRM1, MRLN, ANTXRLP1, PTCHD3P1, ZNF761, CCPG1, TRGV3, NKAPP1,
ZNF337, UBE2L2, PAIP2, SEC22B, LA16C-306E5.2, LDC1P, FADD, LMO7DN, RP11-553K23.2, OR1R1, TSTD3P, CST13P, PDZK1P1, RP11-141C7.2, RP11-100G15.10, TTC6, MT1DP, UBXN8, LRRC75A, R3HDM2, STRIP1, RP11-213G2.1, IL21, PFN1P3, KLRA1P
